Organism: Arabidopsis thaliana
Source: Gene Ontology annotations
Aspect: molecular function
Evidence codes: EXP inferred from experiment; IBA biological aspect of ancestor; IDA direct assay; IEA electronic annotation

Genes annotated directly (2):
- PGP1 (phosphatidylglycerolphosphate synthase 1): enables, EXP PMID:11741606; IDA PMID:12068104; IEA; IBA
- PGPS2 (phosphatidylglycerolphosphate synthase 2): enables, IDA PMID:11741606; IEA; IBA

GO term: CDP-diacylglycerol-glycerol-3-phosphate 3-phosphatidyltransferase activity
Catalysis of the reaction: sn-glycerol 3-phosphate + CDP-diacylglycerol = 3-(3-sn-phosphatidyl)-sn-glycerol 1-phosphate + CMP + H+.
Identifier: GO:0008444
Parent terms: is a CDP-alcohol phosphatidyltransferase activity
